Arthrogryposis, Cleft Palate, Craniosynostosis, and Impaired Intellectual Development
Homo sapiens, Rat Genome Database disease ontology annotations

Identifier: DOID:9001596
Synonyms: ACCIID
Parent terms: is a arthrogryposis multiplex congenita; is a craniosynostosis; is a cleft palate; is a Developmental Disabilities
Evidence codes: IAGP association of genotype and phenotype

Genes annotated directly (1):
- PPP3CA (protein phosphatase 3 catalytic subunit alpha): IAGP from ClinVar; IAGP from OMIM; IAGP from ClinVar PMID:25741868; 1 more
